# neuron part

Organism: Homo sapiens
Source: Harmonizome dataset GO Cellular Component Annotations 2015
Set type: cellular component

Any constituent part of a neuron, the basic cellular unit of nervous tissue. A typical neuron consists of a cell body (often called the soma), an axon, and dendrites. Their purpose is to receive, conduct, and transmit impulses in the nervous system. (Gene Ontology, GO_0097458)

Genes (963):
AAK1, ABAT, ABCA4, ABI1, ABL2, ACAD9, ACADM, ACOT7, ACSL4, ACTB, ACTL6B, ACTN1, ACTN2, ACTN4, ACVRL1, ADA, ADAM21, ADAM22, ADCY10, ADCY2, ADCY4, ADCYAP1, ADCYAP1R1, ADD1, ADGRL1,
ADORA1, ADRA2C, AGFG1, AGRP, AHCY, AHI1, AIF1, AIPL1, ALCAM, ALDOC, ALS2, AMFR, AMIGO1, ANG, ANK1, ANK2, ANK3, ANKS1A, ANKS1B, AP3D1, APBB1, APBB2, APC, APOB, APOD,
APOE, APP, AQP1, AQP11, ARC, ARF1, ARFGEF2, ARG1, ARHGAP32, ARHGAP4, ARHGAP44, ARHGEF15, ARHGEF2, ARHGEF7, ARID1A, ARID1B, ARMS2, ARPC2, ARR3, ARRB2, ASCL1, ASIC2, ASS1, ATAT1, ATCAY,
ATF4, ATL1, ATP1A2, ATP1A3, ATP2B2, ATP6AP2, ATP6V0D1, ATP7A, ATP8A2, ATXN10, ATXN1L, AURKA, AVIL, AVP, AZIN2, BACE1, BAG3, BAIAP2, BASP1, BDKRB1, BDNF, BECN1, BEGAIN, BGLAP, BIN1,
BMPR1A, BMPR2, BNIP3, BOC, BRAF, BRINP3, BRS3, BSN, BTD, CA2, CABP1, CABP4, CACNA1A, CACNA1B, CACNA1C, CACNA1F, CACYBP, CAD, CADM1, CADM2, CADPS2, CALB1, CALCA, CAMK1G, CAMK2A,
CAMK2N1, CANX, CAPN2, CAPRIN1, CASK, CASP5, CASP8, CCK, CCL2, CCN3, CCNG1, CCR2, CCR4, CCSAP, CDC42, CDH1, CDH13, CDH8, CDK16, CDK5, CDK5R1, CDKL5, CHAT, CHL1, CHRM1,
CHRM3, CHRNA10, CHRNA3, CHRNA4, CHRNB3, CIB1, CIB2, CIT, CLN3, CLU, CMKLR2, CNGA1, CNGA3, CNGB1, CNGB3, CNIH2, CNIH3, CNKSR2, CNR1, CNR2, CNTN2, CNTN4, CNTNAP1, CNTNAP2, CNTNAP4,
COBL, COMT, CORO1A, CPEB1, CPEB3, CPEB4, CPLX1, CPLX2, CPNE5, CPNE6, CRH, CRHBP, CRHR1, CRIPT, CRMP1, CRP, CRTAC1, CTNNA2, CTNNB1, CTNND1, CTNND2, CTSV, CTTN, CTTNBP2, CX3CR1,
CXADR, CXCR4, CYBA, CYBB, CYFIP1, CYFIP2, CYGB, CYP11A1, CYP17A1, DAB1, DAB2IP, DAG1, DAGLA, DBN1, DBNL, DCC, DCTN2, DCX, DDC, DDN, DENND1A, DGKI, DHODH, DHRS3, DIAPH1,
DICER1, DIXDC1, DLG1, DLG2, DLG3, DLG4, DLGAP1, DMD, DNER, DNM2, DNM3, DOC2A, DOCK7, DPF1, DPF3, DPYSL2, DPYSL3, DPYSL5, DRD2, DRD4, DSCAM, DST, DTNA, DTNBP1, DVL1,
EEA1, EEF1A2, EFHC1, EFNA2, ELFN1, ELK1, ELOVL5, ENC1, ENO2, EPB41L3, EPHA4, EPHA5, EPHA7, EPHA8, EPHB1, EPHB2, EPHB3, EPS8, ERC1, ERC2, ERMN, EXOC4, EXOC7, EXOC8, FABP7,
FADD, FAM107A, FAM168B, FARP1, FBXO2, FBXO31, FBXO45, FEZ1, FGF13, FKBP15, FKBP1A, FKBP4, FLNA, FMR1, FOS, FOSL1, FRMD7, FRMPD4, FSTL3, FZD3, GABARAPL1, GABBR1, GABBR2, GABRA2, GABRA5,
GABRG2, GAD2, GAL, GAP43, GCHFR, GDI1, GDPD5, GHRH, GHRL, GHSR, GIP, GIPC1, GLUL, GNAO1, GNAS, GNAT1, GNAT2, GNAT3, GNB1, GNB3, GNGT1, GOPC, GOT1, GPER1, GPI,
GPM6A, GPR149, GPRIN1, GPX1, GRIA1, GRIA2, GRIA3, GRIA4, GRID1, GRID2, GRID2IP, GRIK1, GRIK2, GRIK3, GRIK4, GRIK5, GRIN1, GRIN2A, GRIN2B, GRIN2C, GRIN2D, GRIN3A, GRIN3B, GRIP1, GRK1,
GRK4, GRM1, GRM2, GRM3, GRM4, GRM5, GRM6, GRM7, GRM8, GSK3B, GTF2I, GUCA1A, GUCA1B, GUCA1C, GUCY2D, GUCY2F, HAP1, HCFC1, HCN1, HCN4, HDAC6, HEPACAM, HERPUD1, HNMT, HOMER1,
HOMER2, HOMER3, HPN, HRH3, HTR2A, HTR2B, HTR3A, HTR5A, HTR6, HTT, IAPP, IFNGR1, IFT20, IFT52, IFT57, IGF1R, IGF2BP1, IGHMBP2, IGLON5, IGSF5, IGSF8, IGSF9, IGSF9B, IL1RAPL1, IL6ST,
ILK, INHA, INPP5J, INPP5K, IQCB1, IQGAP1, IRX3, ITGA1, ITGA2, ITGA3, ITGA8, ITGB1, ITPKA, ITPR3, ITSN1, JPH4, KATNA1, KATNB1, KCNA1, KCNA2, KCNA4, KCNAB2, KCNB1, KCNC1, KCNC2,
KCNC3, KCNC4, KCND1, KCND2, KCND3, KCNIP1, KCNIP3, KCNIP4, KCNJ11, KCNJ14, KCNJ2, KCNN1, KCNN2, KCNN3, KCNN4, KCNQ2, KCNQ3, KCTD12, KCTD16, KCTD8, KIF13B, KIF1A, KIF1B, KIF5B, KIRREL1,
KIRREL3, KLC1, KLC2, KLC3, KLHL1, KLHL14, KLHL17, KLHL20, KLHL24, KNCN, KNDC1, KPNA1, KPTN, L1CAM, LAMA2, LAMP1, LAMP5, LDLRAP1, LGI3, LIMK1, LIN7A, LIN7B, LIN7C, LLGL1, LMTK1,
LPAR1, LPAR3, LRFN3, LRP1, LRP4, LRP6, LRP8, LRRC4, LRRC4B, LRRK2, LRRTM1, LSAMP, LYNX1, LZTS1, MACO1, MAF1, MAG, MAGEE1, MAGI2, MAK, MAP1B, MAP1S, MAP2, MAP2K1, MAP2K4,
MAP3K12, MAPK1, MAPK8IP1, MAPK8IP2, MAPK8IP3, MAPT, MARK4, MAX, MBP, MERTK, MGLL, MICALL2, MINK1, MLPH, MME, MOB2, MOB4, MPDZ, MPP4, MPST, MTHFR, MTMR2, MTOR, MTPN, MUL1,
MYCBP2, MYH10, MYH14, MYL7, MYO10, MYO1D, MYO3A, MYO3B, MYO5A, MYO6, MYO7A, MYOC, MYRIP, NAPEPLD, NCAM2, NCDN, NCF1, NCMAP, NCOA1, NCS1, NDEL1, NDN, NDRG2, NDUFS7, NECTIN1,
NEFH, NEFL, NEFM, NEGR1, NEK3, NEURL1, NEUROG1, NF1, NFASC, NFIB, NGB, NGDN, NGEF, NGFR, NLGN1, NLGN2, NLGN4X, NMB, NMU, NOS1, NPBWR1, NPBWR2, NPFF, NPTN, NPTX1,
NPY5R, NQO1, NR1D1, NRCAM, NRG1, NRP1, NRSN1, NRSN2, NRTN, NRXN1, NSF, NSMF, NTM, NTNG2, NTRK1, NTRK2, NUFIP1, NUMA1, OCRL, OMP, OPA1, OPCML, OPHN1, OPN1SW, OPRD1,
OPRK1, OPRL1, OPRM1, ORAI2, OTX2, OXT, P2RX1, P2RX2, P2RX3, P2RX4, P2RX6, P2RX7, P2RY1, PACRG, PACSIN1, PAFAH1B1, PAK1, PALM, PALMD, PARD3, PARK7, PCARE, PCDH15, PCDH8, PCDH9,
PCLO, PCP2, PCSK2, PDC, PDE11A, PDE1A, PDE1B, PDE2A, PDE6A, PDE6B, PDE6G, PDE9A, PDLIM5, PEX5L, PFN1, PFN2, PHAX, PHLPP2, PI4K2A, PIAS3, PICALM, PICK1, PINK1, PJVK, PLCB4,
PLK2, PLK3, PLXDC1, PMM1, PMM2, POLR2M, POU4F1, PPEF2, PPFIA1, PPFIA2, PPFIA3, PPFIA4, PPM1A, PPP1CA, PPP1R1B, PPP1R9A, PPP1R9B, PPP5C, PPT1, PQBP1, PREX1, PRKAR2B, PRKCA, PRKCG, PRKCZ,
PRKN, PROM1, PRPH, PRSS12, PSD2, PSEN1, PSEN2, PSPH, PTCH1, PTEN, PTGDR2, PTGS1, PTGS2, PTK2B, PTPN13, PTPRK, PTPRN2, PTPRO, PURA, PVALB, PYCARD, QDPR, RAB11A, RAB13, RAB17,
RAB27A, RAB39B, RAB3A, RAB5A, RAB8A, RAC3, RACK1, RAP1A, RAP1GAP2, RAPGEF2, RARA, RASGRF1, RASGRP2, RBFOX3, RBM3, RCVRN, RDH11, RDH12, REEP6, RELN, RESP18, RGS10, RGS11, RGS14, RGS2,
RGS7, RHEB, RHO, RIMS1, RIMS2, RIMS3, RIMS4, RIN1, RNF40, RNF6, ROBO1, ROBO2, ROBO3, ROM1, RP1, RPGR, RPH3A, RPL28, RPS6, RPS6KB1, RPTOR, RRM1, RTN4, RTN4R, RUFY3,
S100A1, S100A4, S100A5, S100B, SACS, SAG, SAMD4A, SARM1, SCN10A, SCN11A, SCN1A, SCN1B, SCN2A, SCN8A, SCRIB, SDC2, SEMA3A, SEMA6A, SEPTIN11, SEPTIN5, SEPTIN6, SEPTIN7, SERPINF1, SETX, SEZ6,
SEZ6L, SGCE, SH3KBP1, SHANK1, SHANK2, SHANK3, SHARPIN, SHISA9, SHROOM2, SHTN1, SIAH2, SIGMAR1, SIPA1L1, SIRT2, SKOR1, SLC12A5, SLC17A6, SLC17A7, SLC17A8, SLC18A2, SLC1A2, SLC1A3, SLC1A4, SLC25A27, SLC30A3,
SLC31A1, SLC32A1, SLC38A7, SLC4A8, SLC5A7, SLC6A1, SLC6A2, SLC6A3, SLC6A4, SLC8A3, SLC9A6, SMARCA2, SMARCA4, SMARCB1, SMARCC1, SMARCC2, SMARCD1, SMARCD3, SMARCE1, SMURF1, SNAP23, SNAP25, SNAP29, SNAP47, SNCA,
SNCAIP, SNCB, SNCG, SNPH, SNX14, SNX18, SOD1, SORCS3, SORL1, SOS1, SPHK1, SPOCK1, SPTBN1, SPTBN2, SPTBN4, SPTBN5, SRC, SRCIN1, SRD5A2, SRGAP2, SRI, SRR, SS18L1, SST, SSTR1,
SSTR2, SSTR3, SSTR4, SSTR5, STAR, STAT1, STAU1, STMN1, STMN2, STMN3, STMN4, STON2, STRN, STRN3, STRN4, STX1A, STX3, STX4, SUMO1, SV2A, SYDE1, SYN1, SYNDIG1, SYNGAP1, SYNM,
SYNPO, SYNPR, SYP, SYT1, SYT4, SYT5, TAC1, TACR1, TACR3, TANC1, TAOK2, TBC1D24, TBX21, TENM3, TENM4, TGFB1, TGFB2, TGFB3, TH, THY1, TIAM2, TIMP2, TMEM100, TMEM185A, TMOD2,
TMPRSS3, TMPRSS5, TNFRSF1A, TNFRSF1B, TNFRSF21, TNK2, TOP1, TOR1A, TP63, TPGS1, TPH1, TPH2, TPM3, TPX2, TRAPPC4, TRIM9, TRPV1, TRPV2, TRPV4, TSC1, TSC2, TSGA10, TSHZ3, TTLL7, TUBB3,
TUBB4A, TULP1, TWF2, TXN2, UBB, UBE2I, UBXN1, UCHL1, UCN, UCN3, UHMK1, ULK1, UNC13A, UNC13B, UNC13C, URI1, USH1C, USH2A, USP9X, VAMP1, VAMP2, VAMP3, VAMP7, VIM, VIP,
VPS16, VTI1A, VTI1B, WFS1, WHRN, WLS, YWHAE, ZDHHC5, ZFYVE27, ZNF385A, ZNRF2, ZPR1, ZWINT

Link: http://amigo.geneontology.org/amigo/term/GO:0097458
